GO0001916 positive regulation of t cell mediated cytotoxicity
Rattus norvegicus, miEAA, miRWalk GO mature

microRNAs (1):
- rno-miR-1-3p
